club cell differentiation
Macaca mulatta, Gene Ontology annotations

The process in which a relatively unspecialized cell acquires specialized features of a club cell. A club cell is an unciliated epithelial cell found in the respiratory and terminal bronchioles.

Identifier: GO:0060486
Synonyms: Clara cell differentiation
Parent terms: is a lung epithelial cell differentiation
Aspect: biological process
Evidence codes: IEA electronic annotation

Genes annotated directly (1):
- NFIB (nuclear factor I B): involved in, IEA
